# T helper 2(Th2) cell, Intestine

Organism: Homo sapiens
Source: CellMarker 2.0
Tissue: Intestine
Condition: normal

Marker genes (1):
- CCR4 (C-C motif chemokine receptor 4): experiment (PMID 33813036)

Cell Ontology: CL:0000546
Papers: Deep Analysis of the Peripheral Immune System in IBD Reveals New Insight in Disease Subtyping and Response to Monotherapy or Combination Therapy. Cellular and molecular gastroenterology and hepatology 2021 (PMID 33813036)
